Organism: Bos taurus
Source: Gene Ontology annotations
Aspect: biological process
Evidence codes: IEA electronic annotation; ISS sequence or structural similarity

Genes annotated directly (1):
- VIL1 (villin 1): involved in, ISS

Genes annotated directly: involved in, IEA (6):
- SPTBN1 (spectrin beta, non-erythrocytic 1)
- SPTBN4 (spectrin beta, non-erythrocytic 4)
- SPTB (spectrin beta, erythrocytic)
- SPTBN2 (spectrin beta, non-erythrocytic 2)
- GSN (gelsolin)
- SCIN (scinderin)

Further genes annotated to more specific terms (19):
- VILL (villin like)
- AVIL (advillin)
- TMOD3 (tropomodulin 3)
- LMOD2 (leiomodin 2)
- EPS8 (EGFR pathway substrate 8, signaling adaptor)
- TMOD2 (tropomodulin 2)
- LMOD3 (leiomodin 3)
- LMOD1 (leiomodin 1)
- TMOD4 (tropomodulin 4)
- TWF1 (twinfilin actin binding protein 1)
- ADD3 (adducin 3)
- SVIL (supervillin)
- CAPZA3
- TMOD1 (tropomodulin 1)
- CAPG
- CAPZB
- ADD2 (adducin 2)
- CAPZA1
- CAPZA2

GO term: actin filament capping
The binding of a protein or protein complex to the end of an actin filament, thus preventing the addition, exchange or removal of further actin subunits.
Identifier: GO:0051693
Parent terms: is a negative regulation of actin filament depolymerization; is a negative regulation of actin filament polymerization
Child terms with annotated genes: barbed-end actin filament capping (15); pointed-end actin filament capping (7)
